# mitochondrial membrane fission

Organism: Macaca mulatta
Source: Gene Ontology annotations
Aspect: biological process
Evidence codes: IEA electronic annotation

A process that is carried out at the cellular level which results in the separation of a single continuous mitochondrial membrane into two membranes and contributes to mitochondrial fission.

Genes annotated directly (2):
- DNM1L (dynamin 1 like): involved in, IEA
- SLC25A46 (solute carrier family 25 member 46): involved in, IEA

Identifier: GO:0090149
Synonyms: membrane fission involved in mitochondrial fission; mitochondrial membrane scission
Parent terms: is a membrane fission; part of mitochondrial fission
